Compounds and their targets, Probes & Drugs
Organism: Homo sapiens

PD138835: MIF (covalent; biochemical pActivity 5.92; cellular pActivity 5.92)
PD138982: MIF (covalent; biochemical pActivity 5.92; cellular pActivity 5.92)
D-alpha-Methylbenzyl isothiocyanate: MIF (covalent; biochemical pActivity 5.96; cellular pActivity 5.96)
PD138980: MIF (covalent; biochemical pActivity 6.3; cellular pActivity 6.3)
MUBRITINIB: MINK1 (biochemical pActivity 5.75); EGFR (inhibitor); ERBB2 (inhibitor; biochemical pActivity 8.22; cellular pActivity 7.1; drug target)
ML164: MITF (cellular pActivity 4.93)
PD120711: MITF (cellular pActivity 5.14)
ARTEANNUIN B: MITF (cellular pActivity 5.28)
PD233398: MITF (cellular pActivity 6.05); PAX8 (cellular pActivity 6.04)
COLCHICINE: MITF (cellular pActivity 7.25)
PD170406: MKK7 (covalent)
PD170407: MKK7 (covalent)
PD137482: MKK7 (covalent; biochemical pActivity 6.8); ITK (biochemical pActivity 4.75); EGFR (covalent; biochemical pActivity 6.66)
PD137652: MKK7 (covalent; biochemical pActivity 6.83); EGFR (inhibitor; covalent; biochemical pActivity 8.7); MAP2K7 (inhibitor; covalent)
PD137462: MKK7 (covalent; biochemical pActivity 6.95); EGFR (covalent; biochemical pActivity 8.35)
PD242055: MKNK1 (biochemical pActivity 5.06; cellular pActivity 5.06); MKNK2 (biochemical pActivity 5.44; cellular pActivity 5.44)
PD218012: MKNK1 (biochemical pActivity 5.77)
PD243052: MKNK1 (biochemical pActivity 5.79)
PD243189: MKNK1 (biochemical pActivity 5.82)
(4-Fluoro-phenyl)-(9H-purin-6-yl)-amine: MKNK1 (biochemical pActivity 5.99)
ETP 45835 dihydrochloride: MKNK1 (biochemical pActivity 6.19; cellular pActivity 5.26); MKNK2 (biochemical pActivity 6.24)
PD217989: MKNK1 (biochemical pActivity 6.24)
P11-2: MKNK1 (biochemical pActivity 6.33); CRBN (cellular pActivity 7.66); MKNK2 (cellular pActivity 7.66)
PD129415: MKNK1 (biochemical pActivity 6.58; cellular pActivity 6.43)
MNK Inhibitor IV: MKNK1 (biochemical pActivity 7.64; cellular pActivity 7.64); MKNK2 (biochemical pActivity 7.8; cellular pActivity 7.8)
DS12881479: MKNK1 (biochemical pActivity 7.68)
PD241928: MKNK1 (cellular pActivity 4.51); MKNK2 (cellular pActivity 5.22)
PD004637: MKNK1 (cellular pActivity 4.89); MKNK2 (cellular pActivity 5.43); NOS2 (inhibitor)
PD241597: MKNK1 (cellular pActivity 5.0); MKNK2 (cellular pActivity 5.54)
PD242176: MKNK2 (biochemical pActivity 4.92; cellular pActivity 4.92); MKNK1 (biochemical pActivity 4.92; cellular pActivity 4.46)
PD134670: MKNK2 (biochemical pActivity 5.57); PIM1 (biochemical pActivity 5.92); EGFR (biochemical pActivity 7.39; cellular pActivity 7.69)
PD134356: MKNK2 (biochemical pActivity 5.6); FLT3 (biochemical pActivity 7.03)
GENKWANIN: MKNK2 (biochemical pActivity 6.01); IP6K2 (biochemical pActivity 4.62); FLT3 (biochemical pActivity 5.77)
MNK1/2-IN-5: MKNK2 (biochemical pActivity 6.04); MKNK1 (biochemical pActivity 7.4; cellular pActivity 5.6)
PD082875: MKNK2 (biochemical pActivity 7.0)
PD081605: MKNK2 (biochemical pActivity 7.22); MKNK1 (biochemical pActivity 6.23)
PD081456: MKNK2 (biochemical pActivity 7.75); MKNK1 (biochemical pActivity 6.03)
PMID25656651-Compound-42: MKNK2 (biochemical pActivity 7.85; cellular pActivity 7.85); MKNK1 (biochemical pActivity 6.24; cellular pActivity 6.24)
SLV-2436: MKNK2 (biochemical pActivity 8.24; cellular pActivity 8.27); MKNK1 (biochemical pActivity 7.9; cellular pActivity 7.97)
PD243546: MKNK2 (cellular pActivity 4.7); MKNK1 (cellular pActivity 4.21)
